GOBP_SURFACTANT_HOMEOSTASIS
Homo sapiens, MSigDB 2026.2.Hs, GO biological process

surfactant homeostasis

Exact source: GO:0043129

Members (12):
- ABCA3 (ATP binding cassette subfamily A member 3)
- ADGRF5 (adhesion G protein-coupled receptor F5)
- BPIFA1 (BPI fold containing family A member 1)
- CTSH (cathepsin H)
- MBL2 (mannose binding lectin 2)
- NAPSA (napsin A aspartic peptidase)
- OAS1 (2'-5'-oligoadenylate synthetase 1)
- RCN3 (reticulocalbin 3)
- SFTPD (surfactant protein D)
- TMEM63A (transmembrane protein 63A)
- TMEM63B (transmembrane protein 63B)
- VEGFA (vascular endothelial growth factor A)
